Organism: Homo sapiens
Source: GenCC gene-disease validity submissions

Genes (1):
- RECQL4 (RecQ like helicase 4): strong (autosomal recessive, Genomics England PanelApp) PMID:12612652 PMID:12734318; strong (autosomal recessive, Labcorp Genetics (formerly Invitae)) PMID:104602 PMID:12734318; supportive (autosomal recessive, Orphanet) PMID:20301415 PMID:20503338; definitive (autosomal recessive, G2P) PMID:9878247 PMID:10319867; 1 more

Disease: Rothmund-Thomson syndrome type 2
Identifier: MONDO:0016369
